# enlarged P-bodies

Organism: Schizosaccharomyces pombe
Source: PomBase single-locus phenotype annotations

A physical cellular phenotype observed in the vegetative growth phase of the life cycle in which cytoplasmic mRNA processing bodies (P-bodies) are larger than normal.

Genes whose perturbation gives this phenotype (9):
- dcp2 (mRNA-decapping complex catalytic subunit Dcp2): dcp2+ (wild_type, Knockdown, microscopy) PMID:23319050
- edc3 (mRNA-decapping enhancer Edc3): edc3+ (wild_type, Overexpression, microscopy) PMID:23319050
- exo2 (exonuclease II Exo2): exo2delta (deletion, microscopy) PMID:23319050
- pdc1 (protein pdc1): pdc1+ (wild_type, Overexpression, microscopy) PMID:23319050
- pdc2 (topoisomerase II-associated deadenylation-dependent mRNA-decapping factor): pdc2+ (wild_type, Overexpression, microscopy) PMID:28031482
- puf1 (RNA-binding protein): puf1+ (wild_type, Overexpression, microscopy) PMID:32071154
- puf2 (pumilio family RNA-binding protein Puf2): puf2+ (wild_type, Overexpression, microscopy) PMID:32071154
- puf3 (pumilio family RNA-binding protein Puf3): puf3+ (wild_type, Overexpression, microscopy) PMID:32071154
- puf4 (RNA-binding protein): puf4+ (wild_type, Overexpression, microscopy) PMID:32071154

Identifier: FYPO:0001896
Synonyms: enlarged cytoplasmic mRNA processing bodies; enlarged P bodies; enlarged P-bodies during vegetative growth; enlarged P-body
Parent terms: is a abnormal subcellular component during vegetative growth
